Organism: Homo sapiens
Source: Probes & Drugs

Targets (7):
- ADRA1A (adrenoceptor alpha 1A): biochemical pActivity 7.0
- ADRA1B (adrenoceptor alpha 1B): biochemical pActivity 7.0
- ADRA1D (adrenoceptor alpha 1D): biochemical pActivity 7.0
- ADRA2A (adrenoceptor alpha 2A): biochemical pActivity 8.07
- ADRA2B (adrenoceptor alpha 2B): biochemical pActivity 8.07
- ADRA2C (adrenoceptor alpha 2C): biochemical pActivity 8.07
- SLC6A4 (solute carrier family 6 member 4): biochemical pActivity 6.38

Compound: NAPAMEZOLE
